MP_DEFORMED_NAILS
Mus musculus, MSigDB 2026.2.Mm, Mammalian Phenotype Ontology

atypical shape or size of the nails

Exact source: MP:0000580

Members (9):
- Dsg4 (desmoglein 4)
- En1 (engrailed 1)
- Foxn1 (forkhead box N1)
- Hoxc13 (homeobox C13)
- Hr (Hr, lysine demethylase and nuclear receptor corepressor)
- Lrp4 (low density lipoprotein receptor-related protein 4)
- Msx2 (msh homeobox 2)
- Pstpip2 (proline-serine-threonine phosphatase-interacting protein 2)
- Ttc7 (tetratricopeptide repeat domain 7)
